Relations of Homo sapiens DUOX2 in curated interaction databases, through Pathway Commons

DUOX2 interacts with BIRC3 (BioGRID) [PMID 30948266]; CIT (BioGRID) [PMID 31586073]; DUOXA2 (IntAct) [PMID 25761904]; E2F4 (BIND) [PMID 11799066]; INS (BioGRID) [PMID 32457219]; TXNDC11 (IntAct/HPRD) [PMID 15561711].
DUOX2 is affected by FAD(3-) (IntAct) [PMID 14681455, 25761904]; calcium(2+) (IntAct) [PMID 14681455, 25761904]; heme (IntAct) [PMID 14681455, 25761904].
DUOX2 is in a complex with DUOXA2 (IntAct) [PMID 14681455, 25761904].